Organism: Homo sapiens
Source: Human Reference Atlas ASCT+B tables
Organ: allen brain
References: Siletti, Kimberly et al. 2022. "Transcriptomic diversity of cell types across the adult human brain." bioRxiv. https://doi.org/10.1101/2022.10.12.511898; https://doi.org/10.1101/2022.10.12.511898

Gene markers (5):
- ADAMTSL1 (ADAMTS like 1)
- CTB-57H20.1
- LINC01821 (long independently transcribed non-coding RNA 1821)
- RP11-369E15.3
- SEMA3E (semaphorin 3E)

Cell type: DLCT6b_108, allen brain
Located in: cerebral cortex
